Organism: Mus musculus
Source: TFLink, small-scale evidence

Targets (1):
- Axin1 (axin 1): inferred by curator [TRRUST]; PMID 29087512, 19581931

Transcription factor: Dab2 (disabled 2, mitogen-responsive phosphoprotein)
